# regulation of centriole replication

Organism: Rattus norvegicus
Source: Gene Ontology annotations
Aspect: biological process
Evidence codes: IBA biological aspect of ancestor; IEA electronic annotation; ISO sequence orthology; ISS sequence or structural similarity

Any process that modulates the frequency, rate or extent of the formation of a daughter centriole of an existing centriole.

Genes annotated directly (7):
- Cep295 (centrosomal protein 295): involved in, IBA
- Cep76 (centrosomal protein 76): involved in, IEA; ISO
- Cpap (centrosome assembly and centriole elongation protein): involved in, ISO
- Npm1 (nucleophosmin 1): involved in, ISS; ISO
- Plk2 (polo-like kinase 2): involved in, ISS; ISO
- Spice1 (spindle and centriole associated protein 1): involved in, ISS; IBA; ISO
- Stil (STIL, centriolar assembly protein): involved in, IEA; ISO

Further genes annotated to more specific terms (14):
- Cdk5rap2 (CDK5 regulatory subunit associated protein 2)
- Plk4 (polo-like kinase 4)
- Sass6 (SAS-6 centriolar assembly protein)
- Ppp1r35 (protein phosphatase 1, regulatory subunit 35)
- Saxo6 (stabilizer of axonemal microtubules 6)
- Kat2a (lysine acetyltransferase 2A)
- Rbm14 (RNA binding motif protein 14)
- Vps4b (vacuolar protein sorting 4 homolog B)
- Nup62 (nucleoporin 62)
- Trim37 (tripartite motif-containing 37)
- Poc1b (POC1 centriolar protein B)
- Cep120 (centrosomal protein 120)
- Kat2b (lysine acetyltransferase 2B)
- Ccdc15 (coiled-coil domain containing 15)

Identifier: GO:0046599
Parent terms: is a regulation of centrosome duplication; is a regulation of organelle assembly
Regulates: regulates centriole replication
Child terms with annotated genes: negative regulation of centriole replication (6); positive regulation of centriole replication (11)
